# MINOCYCLINE

Organism: Homo sapiens
Source: Probes & Drugs

Targets (27):
- MAPK6 (mitogen-activated protein kinase 6): inhibitor
- MAPK8 (mitogen-activated protein kinase 8): inhibitor
- CASP1 (caspase 1): negative modulator
- ALOX5 (arachidonate 5-lipoxygenase): inhibitor
- MAPK1 (mitogen-activated protein kinase 1): inhibitor
- MAPK3 (mitogen-activated protein kinase 3): inhibitor
- MAPK13 (mitogen-activated protein kinase 13): inhibitor
- MAPK7 (mitogen-activated protein kinase 7): inhibitor
- MAPK9 (mitogen-activated protein kinase 9): inhibitor
- MAPK10 (mitogen-activated protein kinase 10): inhibitor
- IL1B (interleukin 1 beta): modulator
- MAPK14 (mitogen-activated protein kinase 14): inhibitor
- MMP9 (matrix metallopeptidase 9): inhibitor
- MAPK12 (mitogen-activated protein kinase 12): inhibitor
- MDFA: biochemical pActivity 5.58
- RPSD: inhibitor
- VEGFA (vascular endothelial growth factor A): inhibitor
- ABCB11 (ATP binding cassette subfamily B member 11): biochemical pActivity 4.08
- MAPK15 (mitogen-activated protein kinase 15): inhibitor
- ALB (albumin): biochemical pActivity 4.92
- MAPK4 (mitogen-activated protein kinase 4): inhibitor
- PTGS1 (prostaglandin-endoperoxide synthase 1): biochemical pActivity 5.6
- MAPK11 (mitogen-activated protein kinase 11): inhibitor
- CYCS (cytochrome c, somatic): negative modulator
- NOS2 (nitric oxide synthase 2): inhibitor
- CASP3 (caspase 3): negative modulator
- RPSI: inhibitor
